Organism: Homo sapiens
Source: Probes & Drugs

Targets (8):
- PGR (progesterone receptor): biochemical pActivity 6.15
- ADORA3 (adenosine A3 receptor): biochemical pActivity 5.11
- CHRM1 (cholinergic receptor muscarinic 1): cellular pActivity 4.7
- AR (androgen receptor): biochemical pActivity 6.5
- KCNH2 (potassium voltage-gated channel subfamily H member 2): biochemical pActivity 4.8
- ADRA1A (adrenoceptor alpha 1A): cellular pActivity 4.88
- SLC6A2 (solute carrier family 6 member 2): biochemical pActivity 4.53
- SLC6A3 (solute carrier family 6 member 3): biochemical pActivity 4.57

Compound: FLUOCORTIN BUTYL
